Organism: Sus scrofa
Source: TISSUES (Jensen lab), experiments channel; confidence from 1 to 5 (part 1 of 3)
Aspect: BrendaTissueOBO

Genes annotated directly (1):
- GLI4 (GLI family zinc finger 4): confidence 1, Array | confidence 0, Array

Genes annotated directly: confidence 0, Array (3013):
A0A286ZQC2_PIG, A0A286ZRI9_PIG, A0A286ZS45_PIG, A0A287A642_PIG, A0A287A7T3_PIG, A0A287ALR0_PIG, A0A287AP59_PIG, A0A287ARF8_PIG, A0A287B0D9_PIG, A0A287BDN8_PIG, A0A287BHN8_PIG, A0A287BKE9_PIG, A0A287BKK9_PIG, A0A287BMT3_PIG, A0A287BQ00_PIG, A0A287BS73_PIG, A0A5G2Q838_PIG, A0A5G2QH53_PIG, A0A5G2QIM0_PIG, A0A5G2QKY7_PIG, A0A5G2QXZ6_PIG, A0A5G2R3N2_PIG, A0A5G2R9S5_PIG, A0A5G2RB98_PIG, A0A5G2RCA9_PIG,
A0A5G2RDH0_PIG, A0A5G2RF30_PIG, AADAT, AAMDC, AARD, AASDHPPT, ABCA9, ABCB5, ABCC2, ABCC8, ABHD1, ABHD15, ABHD18, ABLIM2, ABRA, ABRAXAS1, ABT1, ACAA1, ACAD10, ACAD9, ACAN, ACAP1, ACAP3, ACBD4, ACBD6,
ACER2, ACKR2, ACMSD, ACOT4, ACOT8, ACR, ACRBP, ACSM5, ACTL10, ACTL7B, ACTR5, ACTR6, ACTRT2, ACTRT3, ACVR1C, ADAM11, ADAM2, ADAM21, ADAM23, ADAM28, ADAMTS14, ADAMTS16, ADAMTS3, ADAMTS7, ADAMTSL1,
ADAMTSL2, ADARB2, ADCK2, ADCY10, ADCY2, ADCY3, ADCY4, ADCYAP1, ADGRA1, ADGRD2, ADGRE4, ADGRF1, ADGRF3, ADGRG2, ADH1C, ADIG, ADRA1D, ADRA2B, ADSS1, AGBL5, AGFG2, AGMO, AGTR2, AGXT, AICDA,
AIPL1, AIRE, AK8, AKAP3, AKAP5, AKIP1, ALAS2, ALDH1A1, ALDH1A2, ALDH1B1, ALDOB, ALG1, ALG9, ALKBH1, ALOX15B, ALOXE3, ALPK2, ALPL, ALX1, AMBRA1, AMCF-II, AMDHD1, AMHR2, AMIGO2, AMMECR1L,
AMOTL2, AMZ1, ANGPT2, ANGPT4, ANKLE1, ANKMY1, ANKRD13B, ANKRD29, ANKRD33, ANKRD33B, ANKRD34B, ANKRD35, ANKRD40CL, ANKRD42, ANKRD54, ANKRD61, ANKRD66, ANKZF1, ANO4, ANXA9, AOAH, AP1S3, AP3D1, AP3M2, APBA1,
APBA2, APBB1, APH1B, APIP, APOA2, APOBR, APOC2, APOM, APTX, AQP10, AQP2, AQP4, AQP6, AQP7, AQP9, AR, ARAP1, ARHGAP1, ARHGAP20, ARHGAP22, ARHGAP23, ARHGAP28, ARHGAP44, ARHGEF19, ARHGEF28,
ARHGEF33, ARID3C, ARL10, ARL3, ARL4D, ARL5B, ARL6IP4, ARL9, ARMC8, ARMH4, ARR3, ARSB, ARSG, ART4, ASB2, ASB4, ASB5, ASB8, ASGR2, ASPA, ASTN1, ASTN2, ASXL3, ATAD3A, ATCAY,
ATG12, ATG16L2, ATL1, ATP1A3, ATP1B4, ATP2A1, ATP4A, ATP6V1B1, ATP8B4, ATR, ATRIP, AUNIP, AVP, AVPR1B, AVPR2, AWAT2, AZGP1, B3GALNT1, B3GALT1, B3GALT4, B3GAT1, B3GAT2, B3GLCT, B3GNT4, B9D2,
BAALC, BAHD1, BAIAP3, BARHL1, BARHL2, BARX1, BARX2, BATF3, BBS10, BBS12, BCAM, BCAN, BCAP29, BCL2L10, BCL2L12, BCL7A, BCO1, BCO2, BDNF, BEND4, BEND6, BEST4, BEX1, BEX3, BEX5,
BFSP1, BFSP2, BGLAP, BICD1, BIN2, BIVM, BLOC1S6, BLVRB, BMAL2, BMERB1, BMP3, BNIP5, BNIPL, BOLL, BORCS5, BPIFA2, BPIFB4, BPIFC, BRD8, BRMS1L, BSP1, BSX, BTN1A1, BTNL2, BTNL9,
C11orf1, C11orf42, C11orf53, C11orf65, C11orf97, C12orf10, C12orf50, C12orf56, C12orf66, C13H3orf52, C13orf46, C14H10orf120, C14H22orf31, C14orf93, C17H20orf173, C17H20orf202, C17H20orf96, C17orf113, C17orf64, C17orf80, C19orf47, C1D, C1orf54, C1orf56, C1QL2,
C1QTNF12, C1QTNF3, C21orf62, C2CD2L, C2orf49, C2orf66, C2orf80, C3H16orf54, C3H16orf90, C3H16orf96, C3orf67, C3orf84, C4BPB, C4H1orf162, C4H1orf52, C4orf33, C4orf46, C5AR2, C5H12orf57, C5orf22, C5orf49, C6H1orf174, C6orf163, C6orf52, C8A,
C8H4orf50, C9orf116, C9orf24, CA5B, CABLES2, CACNA1D, CACNA1G, CACNA1S, CACNA2D1, CACNA2D2, CACNA2D4, CACNB1, CACNG1, CACNG5, CACNG6, CACNG7, CACYBP, CADPS, CALHM4, CALML5, CAMK4, CAMKV, CAND2, CAPN1, CAPN12,
CARMIL3, CASQ1, CASQ2, CATIP, CATSPERG, CAV2, CAVIN4, CBLC, CBLN2, CBLN3, CBLN4, CBR3, CBX1, CBX2, CBY2, CC2D2B, CCDC121, CCDC122, CCDC126, CCDC13, CCDC136, CCDC146, CCDC15, CCDC162P, CCDC166,
CCDC17, CCDC170, CCDC177, CCDC180, CCDC185, CCDC191, CCDC198, CCDC28A, CCDC30, CCDC40, CCDC42, CCDC51, CCDC70, CCDC77, CCDC81, CCDC85A, CCDC89, CCDC92, CCIN, CCKBR, CCL1, CCL22, CCL27, CCL3L1, CCN6,
CCNB1IP1, CCNB3, CCNE2, CCNJL, CCNO, CCR7, CCR9, CD1.1, CD101, CD14, CD151, CD164L2, CD19, CD1E, CD244, CD27, CD28, CD300C, CD300LB, CD300LG, CD5L, CD70, CDC37L1, CDC6, CDCA2,
CDCA3, CDCA5, CDH12, CDH15, CDH18, CDH19, CDH2, CDH24, CDHR1, CDHR4, CDK15, CDK5R1, CDKL1, CDKL2, CDNF, CDON, CDR2L, CDT1, CEACAM19, CEACAM21, CEBPE, CELA1, CELF3, CELF4, CENPP,
CENPQ, CENPS, CENPT, CEP128, CEP135, CEP152, CEP162, CEP250, CEP290, CEP44, CEP55, CEP57L1, CEP63, CEP78, CEP97, CERCAM, CERT1, CFAP100, CFAP119, CFAP184, CFAP221, CFAP36, CFAP45, CFAP46, CFAP52,
CFAP61, CFAP69, CFAP70, CFAP73, CFAP91, CFL2, CHAC1, CHAC2, CHAF1B, CHAT, CHI3L2, CHIT1, CHL1, CHML, CHN1, CHRAC1, CHRNA1, CHRNA10, CHRNA2, CHRNA3, CHRNA5, CHRNA7, CHRNB1, CHRNB4, CHRND,
CHRNG, CHST13, CHST7, CHTF18, CIAO3, CIBAR1, CIBAR2, CIMAP1B, CIMAP1C, CIMIP2A, CIMIP2C, CIT, CLCA2, CLCN6, CLDN10, CLDN15, CLDN16, CLDN19, CLDN25, CLDN6, CLDN8, CLDND2, CLEC12A, CLEC1A, CLEC3A,
CLIP3, CLIP4, CLMB, CLSTN3, CLTRN, CLVS2, CLYBL, CMKLR2, CMSS1, CMTM5, CMYA5, CNGA2, CNGA3, CNKSR1, CNKSR2, CNMD, CNN2, CNNM1, CNOT6, CNR1, CNR2, CNTN1, CNTN3, CNTN5, CNTN6,
CNTROB, COA7, COCH, COIL, COL10A1, COL11A1, COL16A1, COL19A1, COL25A1, COL26A1, COL27A1, COL4A3, COL4A5, COL7A1, COL9A1, COLEC11, COLQ, COMMD6, COMMD8, CORIN, COX16, COXFA4L2, CPA2, CPA6, CPLANE2,
CPLX3, CPN1, CPNE4, CPNE5, CPO, CPS1, CRABP2, CREG2, CRELD1, CRIP3, CRISP2, CRISPLD1, CRLF1, CROCC, CRPPA, CRTAM, CRTAP, CRX, CRYBA4, CRYBB1, CRYBB2, CRYGS, CSAD, CSGALNACT1, CSMD2,
CSNK1A1, CSNK1G3, CST11, CST9L, CSTF2, CT55, CTBS, CTLA4, CTNNA3, CTNND1, CTSL, CUTC, CWC15, CWH43, CX3CR1, CXCL2, CXCR3, CXCR5, CXHXorf66, CXorf56, CXXC5, CYB561D2, CYB5R4, CYCS, CYP17A1,
CYP19A1, CYP1A1, CYP1A2, CYP24A1, CYP26B1, CYP26C1, CYP2C293, CYP39A1, CYP7A1, CYREN, CYSLTR1, CYTL1, DAGLB, DAPK1, DAW1, DAXX, DCAF12L2, DCBLD2, DCDC2, DCHS2, DCLK3, DCLRE1C, DCPH1, DCST2, DCTN6,
DDIAS, DDIT4L, DDN, DDX11, DDX4, DDX46, DDX51, DDX59, DEDD2, DEFB110, DEFB114, DEFB129, DENND2A, DENND2C, DENND4B, DEPDC1B, DEUP1, DGKK, DHH, DHODH, DHRS13, DHX34, DHX36, DHX38, DHX40,
DIAPH1, DIO1, DIO3, DIPK1C, DIRAS1, DIRAS3, DIS3, DIS3L, DISC1, DKK1, DLEC1, DLG2, DLG3, DLGAP1, DLX1, DLX2, DLX3, DMBX1, DMKN, DMP1, DMRT1, DMRT2, DMRTA1, DMRTC2, DMTN,
DNA2, DNAAF10, DNAH10, DNAH11, DNAI1, DNAI4, DNAJC11, DNAJC18, DNAJC27, DNAJC28, DNAJC5B, DNAJC5G, DNAJC6, DNAJC9, DNAL1, DNAL4, DNALI1, DNASE1, DNPEP, DNTT, DOCK3, DOCK4, DOK2, DOK4, DPEP2,
DPH6, DPP3, DPPA2, DPPA5, DPY19L4, DPYS, DPYSL4, DPYSL5, DRAM1, DRC11, DRC2, DRC4, DRD3, DRD5, DRGX, DSCAM, DSCC1, DSN1, DTX1, DUOXA1, DUSP15, DUSP19, DUSP21, DUSP26, DUSP29,
DVL3, DYM, DYNC1I1, DYNC2I2, DYNLT4, DYSF, DZIP1, DZIP1L, DZIP3, E2F1, E2F6, EARS2, EBF2, EBF4, ECRG4, EFCAB11, EFCAB12, EFCAB6, EFCC1, EFNA3, EFNB3, EGFL6, EGR2, EGR3, EHD2,
EID1, ELAC2, ELAPOR2, ELAVL3, ELFN2, ELK4, ELMOD1, ELMOD2, ELOVL3, ELP5, ELP6, EMX1, EN1, ENC1, ENDOG, ENDOV, ENO3, ENOSF1, ENPEP, EOMES, EPB41L5, EPHA8, EPHB6, EPHX3, EPO,
EPS8L1, EPX, ERCC4, ERCC6, ERFL, ERI1, ERMARD, ESAM, ESPL1, ESPN, ESR2, ETNK2, ETNPPL, ETV1, ETV4, ETV7, EVC, EVPL, EVX1, EXOC3L1, EXOC3L2, EXOC6, EXOSC5, EXTL1, EXTL2,
EYA2, EZH2, F1RGA1_PIG, F1RHG2_PIG, F1RJ99_PIG, F1RK65_PIG, F1RNR1_PIG, F1RQ46_PIG, F1RUF1_PIG, F1RYF6_PIG, F1RZ21_PIG, F1S1H9_PIG, F1S1S3_PIG, F1S501_PIG, F1S6S2_PIG, F1S987_PIG, F1S9H7_PIG, F1SBB8_PIG, F1SBY7_PIG, F1SER8_PIG, F1SFT7_PIG, F1SGR9_PIG, F1SMF9_PIG, F1SMH2_PIG, F1SN48_PIG,
F1SRM6_PIG, F1SSK4_PIG, F1SSN1_PIG, F1ST22_PIG, F1SUY7_PIG, F5, FADS2, FAIM, FAM110A, FAM124A, FAM131B, FAM133B, FAM135B, FAM149A, FAM161B, FAM167B, FAM169A, FAM171A2, FAM180A, FAM187A, FAM209B, FAM20A, FAM219B, FAM222B, FAM227B,
FAM25A, FAM43A, FAM78B, FAM81A, FAN1, FANCB, FANCD2, FANCE, FANCI, FANCM, FARP2, FARS2, FASLG, FASTK, FASTKD1, FBF1, FBLL1, FBLN7, FBXL16, FBXL7, FBXL8, FBXO15, FBXO24, FBXO25, FBXO31,
FBXO41, FBXW10B, FBXW8, FCMR, FCRL6, FCRLB, FDXACB1, FEZ1, FEZF2, FFAR1, FFAR2, FGB, FGF12, FGF13, FGF14, FGF17, FGF18, FGF2, FGF20, FGF5, FGF6, FGF9, FGG, FHAD1, FHL5,
FIBIN, FIG4, FIGNL1, FILIP1, FITM1, FIZ1, FKBP7, FKBPL, FKRP, FLYWCH2, FMO3, FN3K, FN3KRP, FNBP4, FNDC1, FNDC5, FNDC7, FNDC8, FNDC9, FOLH1B, FOXE1, FOXH1, FOXI1, FOXN1, FOXRED2,
FREM2, FRMD3, FRMD5, FRMPD1, FRMPD3, FRMPD4, FRS3, FRZB, FSCN2, FST, FSTL5, FTCD, FTSJ3, FUZ, FXYD2, FXYD4, FYB2, FZD3, G0S2, G6PC2, GABBR2, GABPB1, GABRB1, GABRD, GABRE,
GABRG2, GABRP, GABRQ, GAD2, GAL3ST4, GALNT15, GALNT16, GALR2, GAPDHS, GAR1, GARIN1A, GARIN2, GARIN3, GARIN4, GAS2, GAS2L2, GASK1B, GAST, GATA4, GATB, GATM, GBA3, GBE1, GBP1, GBX2,
GC, GCAT, GCHFR, GCK, GCSAM, GDAP1, GDF10, GDF2, GEMIN2, GEMIN8, GEN1, GFI1, GFI1B, GFRA2, GGT6, GH1, GHDC, GHRL, GIMAP8, GINS2, GINS3, GJA5, GJA9, GJB5, GJB7,
GJD2, GLDN, GLP1R, GLP2R, GLRA2, GLRB, GLT8D2, GNG13, GNG8, GNPNAT1, GOLGA5, GOLGA7B, GP1BA, GPALPP1, GPATCH11, GPATCH3, GPC2, GPHB5, GPKOW, GPR12, GPR143, GPR153, GPR158, GPR17, GPR26,
GPR3, GPR37, GPR37L1, GPR6, GPR63, GPR75, GPR82, GPR83, GPR85, GPR87, GPRC5B, GPRC6A, GPX5, GRB14, GRB7, GREB1, GREM2, GRHL3, GRIA2, GRIA4, GRID1, GRID2, GRIK2, GRIK5, GRIN2D,
GRIP2, GRK1, GRM1, GRM2, GRM3, GRM4, GRPEL1, GRWD1, GSC, GSDME, GSG1L2, GSX1, GSX2, GTF2H2C, GTSE1, GULP1, GXYLT2, GZMK, H1-7, HAGH, HAGHL, HAL, HAO1, HAO2, HAPLN2,
HAUS1, HAUS4, HAUS5, HAVCR1, HBE1, HBM, HBZ, HCAR1, HCN1, HCN4, HCRTR1, HDAC11, HDC, HDDC2, HDGFL1, HDHD5, HEATR6, HEATR9, HELQ, HEMK2, HEPACAM, HEPHL1, HEY1, HGFAC, HHIPL2,
HINT3, HKDC1, HLA-DOB, HMCN2, HMGCLL1, HMMR, HNRNPA3, HOGA1, HOXB1, HOXB13, HOXB7, HOXD1, HOXD12, HOXD13, HPCAL4, HPD, HPF1, HPN, HPRT1, HPS4, HPX, HRC, HROB, HS3ST2, HS3ST5,
HSD11B1L, HSPA12B, HTR1E, HTR3A, HTR6, HTR7, HYAL2, HYAL3, I3L7K4_PIG, I3LAM0_PIG, I3LBW9_PIG, I3LM43_PIG, I3LN83_PIG, I3LP47_PIG, I3LP88_PIG, IAPP, IBSP, ICAM3, IER3, IFFO2, IFN-ALPHA-4, IFN-DELTA-5, IFN-DELTA-9, IFT140, IFT22,
IFT27, IFT38, IFT54, IFT56, IFT57, IGDCC4, IGFBP1, IGFBPL1, IGFN1, IGSF10, IGSF21, IGSF5, IGSF6, IGSF9B, IL10, IL11RA, IL12RB1, IL13, IL16, IL17RB, IL17REL, IL18, IL1RAPL1, IL1RAPL2, IL22,
IL22RA2, IL23R, IL33, IL4I1, IL5RA, IL7, IL7R, IL9R, ILDR2, IMPG1, INHBE, INMT, INO80B, INO80C, INSM2, INSRR, INSYN1, IPO7, IQCC, IQGAP3, IQSEC2, IQUB, IRAK1BP1, IRF8, IRGC,
IRS4, IRX3, IRX4, ISCA2, ISG20, ISM1, ITGAM, ITIH1, ITIH3, ITPRID1, IZUMO1, IZUMO3, JADE1, JAKMIP1, JAKMIP3, JMJD7, JPH1, JPH3, K7GLA3_PIG, K7GLM8_PIG, KAZN, KBTBD3, KBTBD8, KCNA1, KCNA10,
KCNA7, KCNC1, KCND1, KCNE1, KCNE4, KCNG3, KCNH3, KCNH4, KCNH6, KCNH7, KCNH8, KCNIP1, KCNJ1, KCNJ10, KCNJ13, KCNJ15, KCNJ16, KCNJ4, KCNJ6, KCNJ9, KCNK10, KCNK12, KCNK13, KCNMB3, KCNS1,
KCNS3, KCNT1, KCNT2, KCTD13, KCTD18, KCTD7, KHDC3L, KHSRP, KIAA0040, KIAA0319, KIAA0408, KIAA0586, KIAA0754, KIAA1143, KIAA1328, KIAA1549L, KIAA1614, KIAA1755, KIAA1958, KIF12, KIF1A, KIF26B, KIF27, KIF5A, KIRREL3,
KL, KLHDC9, KLHL1, KLHL12, KLHL21, KLHL23, KLHL25, KLHL3, KLHL31, KLHL38, KLHL4, KLHL40, KLHL41, KLHL8, KLKB1, KLRG1, KLRG2, KLRK1, KMT5B, KNG1, KPNA1, KRIT1, KRR1, KRT2, KRT24,
KRT34, KRT35, KRT36, KRT5, KRT73, KRT84, KRTDAP, KSR2, KYAT1, L2HGDH, L3MBTL3, LACTB, LACTBL1, LAG3, LAGE3, LAMA1, LAMB3, LARP6, LAX1, LAYN, LBX1, LBX2, LCMT2, LCN10, LCN12,
LCN2, LCN8, LCN9, LDLRAD4, LENG1, LENG9, LEP, LGALS12, LGI4, LGR6, LHCGR, LHFPL5, LHX1, LHX4, LHX8, LIAT1, LIN28A, LIN7A, LINGO1, LINS1, LMLN, LMX1A, LMX1B, LNP1, LNPK,
LNX1, LOC100151922, LOC100152003, LOC100152475, LOC100152566, LOC100152623, LOC100152824, LOC100153087, LOC100153094, LOC100153261, LOC100153490, LOC100153496, LOC100153719, LOC100153863, LOC100153913, LOC100154079, LOC100154405, LOC100154782, LOC100155088, LOC100155267, LOC100155678, LOC100155738, LOC100155823, LOC100156107, LOC100156119,
LOC100156142, LOC100156231, LOC100156285, LOC100156421, LOC100156740, LOC100156904, LOC100156995, LOC100157017, LOC100157169, LOC100157267, LOC100157391, LOC100157508, LOC100157581, LOC100157950, LOC100158069, LOC100511059, LOC100511340, LOC100511607, LOC100511639, LOC100511891, LOC100511945, LOC100512238, LOC100512810, LOC100512945, LOC100512976,
LOC100513011, LOC100513291, LOC100513390, LOC100513415, LOC100513557, LOC100513817, LOC100514009, LOC100514306, LOC100514356, LOC100514465, LOC100514671, LOC100515042, LOC100515044, LOC100515559, LOC100515562, LOC100515824, LOC100516036, LOC100516039, LOC100516093, LOC100516454, LOC100516720, LOC100516797, LOC100516817, LOC100516891, LOC100516963,
LOC100517285, LOC100517502, LOC100517545, LOC100517595, LOC100517731, LOC100518052, LOC100518085, LOC100518305, LOC100518442, LOC100518591, LOC100518616, LOC100518622, LOC100519092, LOC100519326, LOC100519506, LOC100519606, LOC100519633, LOC100519659, LOC100519674, LOC100519710, LOC100520117, LOC100520313, LOC100520342, LOC100520442, LOC100520491,
LOC100520753, LOC100520757, LOC100520992, LOC100521027, LOC100521232, LOC100521825, LOC100521984, LOC100522080, LOC100522088, LOC100522145, LOC100522147, LOC100523123, LOC100523420, LOC100523805, LOC100523835, LOC100524016, LOC100524022, LOC100524156, LOC100524336, LOC100524576, LOC100525026, LOC100525239, LOC100525476, LOC100525729, LOC100620532,
LOC100621423, LOC100621771, LOC100622082, LOC100622415, LOC100622779, LOC100624085, LOC100624109-2, LOC100624683, LOC100625111, LOC100625662, LOC100626147, LOC100626604, LOC100626731, LOC100628183, LOC100736569, LOC100736607, LOC100736710, LOC100736743, LOC100736929, LOC100737069, LOC100737224, LOC100737816, LOC100737981, LOC100738083, LOC100738479,
LOC102157603, LOC102157657, LOC102159067, LOC102162791, LOC102164641, LOC102164650, LOC102165484, LOC102165928, LOC106504438, LOC106504545, LOC106506965, LOC106507488, LOC106509673, LOC106510297, LOC110255204, LOC110255212, LOC110255221, LOC110255769, LOC110255867, LOC110256445, LOC110256581, LOC110257692, LOC110257698, LOC110258123, LOC110258323,
LOC110258631, LOC110258900, LOC110258939, LOC110258963, LOC110258967, LOC110259877, LOC110260678, LOC110261043, LOC110261298, LOC110262267, LOC396700, LOC396790, LOC396795, LONRF1, LONRF2, LOXL3, LPCAT2, LRAT, LRFN1, LRFN2, LRIF1, LRIT1, LRIT2, LRP2BP, LRP3,
LRRC15, LRRC18, LRRC2, LRRC30, LRRC3B, LRRC42, LRRC51, LRRC61, LRRC63, LRRC66, LRRC75B, LRRC8E, LRRN3, LRRTM4, LSM14B, LTB4R, LTB4R2, LY6H, LY96, LYPD3, LYPD5, LYPD6B, LYPLAL1, LYRM1, LYSET,
LYSMD1, LZTS3, MAB21L4, MACROH2A2, MAD1L1, MAGEL2, MAGIX, MAGOH, MAL, MAN2B2, MANBA, MANSC4, MAP1A, MAP2K6, MAP3K6, MAP6, MAP7D2, MAP7D3, MAPK8IP3, MAPT, MARCHF1, MARCHF4, MARCHF8, MARCO, MARK1,
MASP1, MATCAP2, MB21D2, MBOAT4, MCF2, MCF2L2, MCM10, MCM9, MCPH1, MCTS1, MCUB, MDFIC, MDGA1, MDGA2, MEAK7, MED18, MED4, MEDAG, MEGF8, MEIS2, MEIS3, METAP1D, METRN, METTL13, METTL14,
METTL22, METTL23, METTL24, METTL27, METTL5, MFAP3L, MGAT1, MGAT4D, MGAT5B, MIA, MICU3, MID2, MIGA2, MIIP, MINAR1, MIR103-1, MIR106A, MIR1271, MIR128-1, MIR1307, MIR152, MIR15A, MIR181C, MIR18B, MIR205,
MIR206, MIR215, MIR224, MIR2411, MIR29C, MIR32, MIR323, MIR335, MIR339-1, MIR362, MIR376B, MIR378-1, MIR411, MIR429, MIR487B, MIR500, MIR551A, MIR615, MIR744, MIR98, MIR99A, MIRLET7I, MITD1, MIX23, MKRN2OS,
MKS1, MLH3, MLLT11, MLN, MLXIPL, MMACHC, MME, MMP11, MMP17, MMP19, MND1, MOCS2, MOCS3, MOGAT2, MORN2, MOS, MOXD1, MPHOSPH10, MPL, MPO, MPP2, MPST, MRAP2, MRAS, MROH7,
MRPL30, MRPS28, MRTO4, MS4A8, MSANTD1, MSANTD3-TMEFF1, MSANTD4, MSH5, MSS51, MST1, MT-2B, MTA2, MTAP, MTBP, MTCL1, MTCL3, MTERF2, MTFMT, MTHFD1L, MTNR1B, MTRF1, MTRF1L, MUC20, MUSK, MUTYH,
MYBPC2, MYBPH, MYBPHL, MYF6, MYH7, MYL2, MYLK4, MYMK, MYO16, MYO7A, MYOM1, MYOM3, MYOZ2, MZT1, NAB1, NACAD, NADK2, NAF1, NAGLU, NAGS, NANOS2, NAPSA, NARF, NAT8, NAT9,
NBAS, NCAPH2, NCKAP5, NCMAP, NCR2, NDC80, NDE1, NDP, NDRG2, NDST3, NDUFAF2, NDUFAF4, NDUFAF5, NDUFAF6, NEBL, NECTIN4, NEFH, NEK10, NEK2, NELL2, NETO1, NEU2, NEU3, NEURL2, NEUROD1,
NEUROD4, NEXMIF, NFATC4, NFE2, NFE2L3, NFKBID, NHLH1, NHP2, NHSL2, NINL, NKAIN1, NKIRAS1, NKX2-5, NLE1, NLGN1, NLRP3, NLRP4, NLRP5, NLRP6, NLRX1, NMB, NMBR, NMI, NMT2, NMU,
NMUR2, NNMT, NOCT, NOL4, NOP14, NOS1AP, NOS3, NOX3, NOX4, NOX5, NPAS1, NPC1L1, NPFFR1, NPFFR2, NPHP1, NPLOC4, NPM1, NPPA, NPR2, NPS, NPTX1, NPTX2, NPY1R, NPY2R, NPY4R,
NR0B1, NR0B2, NR1H4, NR2E1, NR6A1, NRDE2, NRG4, NRL, NRSN1, NRXN1, NRXN3, NSMAF, NSUN5, NSUN6, NSUN7, NTF3, NTHL1, NTN3, NTNG2, NTRK1, NUBPL, NUCB2, NUDCD2, NUDT14, NUDT16,
NUDT18, NUDT2, NUDT6, NUFIP1, NUGGC, NUP210L, NUP43, NUTM1, NWD2, NXPH2, NXPH3, NXPH4, NYAP2, OBP, OBP2B, OC90, OCIAD2, OCSTAMP, ODF1, ODF4, OGDHL, OIT3, OLF42-3, OLFM3, OLFML1,
OLFML2B, OLIG3, OLR1, OMD, ONECUT1, OPALIN, OPLAH, OPN4, OPRM1, OPTC, OR10A4, OR10S1, OR11H7, OR13C3, OR1D5, OR2K2, OR2S2, OR4E1, OR4E2, OR4K17, OR51A7, OR51C1P, OR51F1, OR51G1, OR51G2,
OR51L1, OR51S1, OR52E4, OR52H1, OR52J3, OR52R1, OR56B1, OR56B4, OR5C1, OR6K3, OR6K6, OR6N2, OR6P1, OR6T1, OSBPL5, OSBPL9, OSGEPL1, OSR2, OSTN, OTC, OTOA, OTOP2, OTOP3, OTUB2, OTUD6A,
OTUD6B, OTX1, OTX2, OXT, P2RX1, P2RX2, P2RX3, P2RX7, P2RY6, P3H2, P3H4, P4HTM, PACRGL, PADI3, PADI4, PAH, PAICS, PAK5, PALM2AKAP2, PALMD, PALS2, PAM16, PAMR1, PANX2, PAOX,
PAPLN, PAPPA2, PAQR7, PAQR9, PARPBP, PARVB, PASK, PATL1, PAX1, PAX4, PAX5, PAX9, PBDC1, PCED1B, PCLO, PCNX2, PCP4L1, PCSK1, PCYT1B, PDC, PDCD2L, PDE11A, PDE7A, PDE7B, PDGFB,
PDK2, PDK4, PDLIM2, PDRG1, PDX1, PDZD4, PDZD7, PDZK1, PDZK1IP1, PELP1, PER2, PEX12, PEX2, PEX3, PFDN4, PGLYRP2, PGLYRP4, PHACTR1, PHC1, PHF13, PHF21B, PHF24, PHF7, PHGDH, PHKG1,
PHLDB2, PHLDB3, PHOSPHO1, PHOX2A, PHTF1, PIBF1, PIDD1, PIGF, PIGH, PIGL, PIGX, PIK3R6, PIM2, PIMREG, PIPOX, PIWIL4, PJVK, PKD1, PKMYT1, PLA2G2A, PLA2G4A, PLA2G4E, PLA2G4F, PLA2G6, PLB1,
PLCB3, PLCD3, PLCD4, PLCXD3, PLD5, PLEK, PLEKHA4, PLEKHB1, PLEKHG4, PLEKHH3, PLEKHO2, PLPPR1, PLPPR5, PLSCR3, PMAIP1, PMF1, PMM1, PMP2, PMS1, PMVK, PNLIPRP2, PNMA8A, PNMT, PNPLA1, PNPLA3,
PNPLA4, PNPT1, POC1A, PODN, PODXL2, POFUT1, POGLUT2, POLI, POLM, POLN, POLR1C, POLR2I, PON1, POP1, POP5, PORCN, POU1F1, POU2AF3, POU3F1, POU5F1, PPARGC1B, PPFIA1, PPFIA4, PPM1J, PPOX,
PPP1R14A, PPP1R1A, PPP1R1C, PPP1R21, PPP2R2B, PPP2R3A, PPY, PRDM5, PRDM8, PRIMPOL, PRKAA2, PRKAG3, PRKRA, PRKRIP1, PRMT9, PROCA1, PROK1, PROM2, PROX2, PRPF40B, PRR14, PRRX1, PRSS12, PRSS21, PRSS45P,
PRSS53, PRSS57, PRX, PRXL2B, PSAPL1, PSAT1, PSD3, PSMB11, PSMC3IP, PSMD4, PSMG3, PSORS1C2, PSRC1, PSTPIP1, PTBP1, PTCD1, PTCHD1, PTCHD4, PTGER4, PTGFR, PTGR2, PTH2R, PTN, PTPDC1, PTPN5,
PTPRO, PTPRT, PTS, PTX3, PUS7L, PUSL1, PVALB, PXYLP1, PYCARD, PYCR2, PYGM, QPCT, QRICH2, QTGAL, R3HDML, RAB11FIP3, RAB17, RAB20, RAB33A, RAB44, RAB7B, RABEP2, RABEPK, RAD51AP2, RAD51B,
RAD52, RAG1, RAMAC, RAMP1, RANBP3L, RANGRF, RASAL1, RASD1, RASGEF1B, RASGRF1, RASGRP4, RASL10A, RASL11A, RASL12, RAX, RBBP4, RBBP8, RBBP8NL, RBFA, RBFOX1, RBM44, RBM45, RBP1, RBP3, RBP7,
RCAN2, RDH12, RDH16, REEP4, REEP6, RELB, REM2, REN, RERG, RETN, RFX8, RGS12, RGS17, RGS18, RGS20, RGS3, RGS7, RGSL1, RHBDL1, RHBDL2, RHBDL3, RHCE, RHCG, RHO, RHOBTB3,
RHOV, RHPN1, RIBC1, RILP, RIMKLB, RIMS2, RIMS4, RIOK1, RIPOR3, RIPPLY1, RLN2, RMI1, RMND1, RNASEH2A, RND1, RNF113A, RNF138, RNF183, RNF214, RNF223, RNF25, ROGDI, ROM1, ROPN1, RORB,
RPA2, RPH3A, RPL17-C18orf32, RPL26, RPP25, RPS15, RPS29, RPS6KA2, RPS6KL1, RRAGD, RRH, RRP12, RRP8, RSAD1, RSL24D1, RSPH14, RSPH3, RSPO2, RSPO4, RSRC1, RTP1, RTP3, RUBCNL, RUNDC3A, RUSC2,
RWDD3, RXFP1, RXFP4, S100A12, S100A3, S100A9, S100PBP, S1PR2, SALL3, SAMD14, SAMD5, SAMTOR, SAR1B, SARDH, SARS2, SASH1, SASS6, SAXO6, SBK1, SBSPON, SCG2, SCG3, SCLT1, SCN1B, SCN2A,
SCN2B, SCNN1G, SCRN1, SCTR, SCUBE1, SCUBE2, SCYL1, SCYL3, SDR39U1, SDR42E1, SDS, SEC14L2, SEC14L5, SELE, SELENOK, SELENOV, SEMA4C, SEMA5B, SEMA6C, SENP7, SEPTIN12, SEPTIN3, SERPINA1, SERPINA11, SERPINA6,
SERPINA7, SERPINB10, SERPINC1, SERPIND1, SERPINE3, SERTAD4, SETD1A, SETD4, SETD6, SETD9, SEZ6L2, SFMBT1, SFR1, SFT2D3, SFTPA1, SFTPB, SFTPC, SFTPD, SGCZ, SGIP1, SGO1, SH2B2, SH2D1A, SH2D2A, SH2D4B,
SH2D5, SH3BP5, SH3GL3, SH3RF3, SH3TC1, SH3TC2, SHCBP1, SHH, SHPK, SIAH2, SIGLEC15, SIM2, SIRAL1, SIRPB2, SIRT1, SIRT4, SIT1, SIX1, SIX6, SKA1, SKIC3, SKIDA1, SLAIN1, SLAMF8, SLAMF9,
SLC12A5, SLC12A8, SLC13A2, SLC13A3, SLC13A4, SLC15A1, SLC16A11, SLC16A12, SLC16A14, SLC16A3, SLC16A7, SLC16A8, SLC16A9, SLC17A1, SLC18A1, SLC1A1, SLC1A2, SLC1A3, SLC22A14, SLC22A6, SLC24A1, SLC24A3, SLC24A4, SLC25A14, SLC25A15,
SLC25A19, SLC25A22, SLC26A7, SLC28A1, SLC28A2, SLC2A5, SLC31A2, SLC34A2, SLC35D2, SLC35D3, SLC35F4, SLC38A11, SLC38A4, SLC39A2, SLC39A5, SLC39A6, SLC39A8, SLC44A5, SLC46A2, SLC4A1, SLC4A11, SLC4A1AP, SLC4A3, SLC5A4, SLC5A7,
SLC6A1, SLC6A12, SLC6A18, SLC6A19, SLC6A2, SLC6A3, SLC6A4, SLC71A2, SLC7A10, SLC7A14, SLC7A2, SLC7A4, SLC8A3, SLC9A4, SLC9A5, SLC9A7, SLC9B2, SLC9D1, SLCO1C1, SLIT1, SLITRK1, SLITRK2, SLX9, SMARCD3, SMC5,
SMG9, SMIM8, SMOX, SMPD5, SMPX, SMYD4, SNCA, SNED1, SNRNP25, SNRNP27, SNTA1, SNX10, SNX12, SNX16, SNX21, SNX24, SNX31, SOCS1, SOFU1, SOWAHA, SOWAHD, SOX14, SOX3, SPA17, SPACA9,
SPAG16, SPAG4, SPAG8, SPATA17, SPATA18, SPATA25, SPATA32, SPATA46, SPATA6, SPATA6L, SPATC1, SPDL1, SPEF1, SPHKAP, SPIDR, SPIRE2, SPMI, SPMIP8, SPMIP9, SPOCD1, SPOCK1, SPOUT1, SPPL2C, SPR, SPSB2,
SPTA1, SPTSSB, SPTY2D1, SRL, SRPK2, SRPK3, SRPX2, SRRM4, SSBP3, ssc-miR-143-3p, ssc-miR-17-5p, ssc-miR-1839-5p, ssc-miR-19b, ssc-miR-30b-5p, ssc-miR-30c-5p, ssc-miR-545-3p, ssc-miR-708-5p, SSUH2, SSX2IP, ST18, ST3GAL4, ST6GALNAC5, STAC2, STAP1, STAP2,
STARD4, STARD8, STAT4, STC1, STC2, STK32A, STOML1, STOX1, STPG3, STRA6, STRC, STRIP2, STX1B, STYXL1, SUGP2, SULT2A1, SUMF1, SUSD4, SV2A, SV2B, SWT1, SYCE1, SYCE1L, SYCE3, SYCN,
SYCP2, SYDE2, SYK, SYN1, SYNGR4, SYNRG, SYP, SYPL2, SYT11, SYT13, SYT16, SYT17, SYT2, SYT3, SYT6, SYTL3, SYTL4, TAC3, TACC2, TACR2, TAF1C, TAF1D, TAF5, TAGLN3, TAS1R1,
TAS1R3, TAS2R41, TAS2R60, TAS2R9, TATDN3, TBATA, TBC1D10B, TBC1D19, TBC1D20, TBC1D25, TBC1D32, TBC1D7, TBCE, TBK1, TBKBP1, TBR1, TBX18, TBX2, TBX20, TBX21, TBX22, TBX4, TCAIM, TCEAL1, TCEAL8,
TCF19, TCF7L1, TCL1A, TCTN2, TCTN3, TDH, TDP1, TDRD6, TDRD9, TDRKH, TECPR1, TECPR2, TEDC2, TEDDM1, TEFM, TEN1, TENM2, TENM3, TENT4A, TERT, TEX14, TEX30, TEX52, TEX9, TF-2,
TFAP2A, TFPI, TGFA, TGFB3, TGM1, THAP1, THAP6, THAP9, THBS3, THEMIS, THNSL2, THSD1, TIAM2, TICRR, TIE1, TIMD4, TIMELESS, TIMM10B, TIMM8A, TIMP4, TIPE2, TIRAP, TJAP1, TLL1, TLL2,
TLR10, TLX1, TM4SF4, TM4SF5, TMA16, TMC3, TMCO4, TMEM100, TMEM106A, TMEM107, TMEM108, TMEM114, TMEM116, TMEM126B, TMEM130, TMEM132C, TMEM132E, TMEM138, TMEM143, TMEM14A, TMEM150C, TMEM151A, TMEM156, TMEM170B, TMEM177,
TMEM178A, TMEM178B, TMEM182, TMEM187, TMEM196, TMEM198, TMEM200A, TMEM208, TMEM212, TMEM220, TMEM223, TMEM229A, TMEM242, TMEM247, TMEM25, TMEM252, TMEM270, TMEM273, TMEM35A, TMEM38A, TMEM38B, TMEM40, TMEM63C, TMEM74, TMEM82,
TMEM86A, TMEM86B, TMEM89, TMEM8B, TMEM95, TMF1, TMOD2, TMPRSS11D, TMPRSS5, TMPRSS6, TNFAIP1, TNFRSF9, TNFSF11, TNFSF13, TNFSF13B, TNFSF15, TNFSF4, TNIP2, TNK1, TNN, TNNC2, TNNI3, TNNT1, TNNT2, TNP2,
TNR, TOE1, TOMM40L, TOP3B, TOPAZ1, TOX2, TP53I3, TP63, TP73, TPBG, TPRG1, TPRKB, TRAF3IP3, TREM2, TREX1, TRH, TRHDE, TRIB3, TRIM10, TRIM13, TRIM29, TRIM32, TRIM42, TRIM45, TRIM58,
TRIM59, TRIM67, TRIM7, TRIM72, TRIP4, TRIP6, TRMO, TRMT10C, TRMT11, TRMT61B, TRMU, TRO, TROAP, TRPC3, TRPC6, TRPM3, TRPM8, TRPV2, TRPV3, TRPV4, TSC22D4, TSEN2, TSKS, TSLIG3B, TSLIG3C,
TSPAN11, TSPAN18, TSPAN5, TSSK2, TSSK3, TSTD3, TTBK2, TTC16, TTC21A, TTC21B, TTC29, TTC36, TTC5, TTF1, TTLL4, TTLL6, TTLL7, TTYH1, TUBAL3, TUBD1, TUBE1, TUBGCP5, TULP3, TXK, TXLNB,
TXNDC16, TXNDC9, TXNL4A, TYW1, TYW3, TYW5, UBAC2, UBAP1, UBASH3A, UBE2O, UBE2V1, UBIAD1, UBOX5, UBQLN3, UBR5, UBR7, UBXN10, UCHL1, UGGT2, UHRF1, ULK3, UMOD, UNC45A, UNC5A, UNC5D,
UNCX, UOX, UPK1A, UPK1B, UPK2, UPK3A, UPK3BL2, UQCC1, URAD, URGCP, USH1G, USHBP1, USP13, USP44, USP46, USP47, USP49, USP53, UTP15, UTP6, VASN, VAV2, VAV3, VAX2, VEGFC,
VGF, VGLL1, VGLL2, VIPR2, VIT, VMO1, VPREB1, VRK2, VSIG1, VSIG10L, VSIG2, VSIG8, VSTM1, VSTM2B, VSTM2L, VSTM5, VWA5A, VWA7, VWC2, VWC2L, VXN, WAP, WARS2, WASF3, WBP2,
WDR27, WDR33, WDR35, WDR36, WDR54, WDR64, WDR72, WDR73, WDR74, WDR81, WDR89, WDR90, WDR91, WDR97, WEE2, WFIKKN2, WHRN, WIPF3, WNK3, WNT16, WNT2, WNT3, WNT5A, WNT7B, WNT8B,
WSCD2, WWC2, XKR5, XKR7, XKR8, XKRX, XPA, XRCC2, XYLB, YEATS4, YIF1B, YOD1, YTHDC2, ZACN, ZAN, ZBED2, ZBTB12, ZBTB24, ZBTB3, ZBTB37, ZBTB48, ZBTB49, ZBTB8B, ZC2HC1A, ZC3H12B,
ZC3H6, ZC3H8, ZCCHC8, ZCRB1, ZDBF2, ZDHHC1, ZDHHC15, ZDHHC19, ZDHHC22, ZDHHC8, ZFAT, ZFHX2, ZFHX4, ZFP28, ZFP69B, ZFTRAF1, ZFYVE19, ZFYVE28, ZGRF1, ZIC1, ZIC4, ZIC5, ZKSCAN2, ZKSCAN4, ZKSCAN5,
ZMAT1, ZMAT4, ZMYND10, ZMYND12, ZMYND15, ZNF10, ZNF133, ZNF175, ZNF185, ZNF2, ZNF202, ZNF205, ZNF213, ZNF235, ZNF25, ZNF277, ZNF283, ZNF322, ZNF34, ZNF35, ZNF354B, ZNF366, ZNF367, ZNF385B, ZNF385D,
ZNF395, ZNF438, ZNF45, ZNF484, ZNF503, ZNF514, ZNF518A, ZNF524, ZNF575, ZNF576, ZNF583, ZNF584, ZNF613, ZNF622, ZNF624, ZNF641, ZNF646, ZNF662, ZNF668, ZNF671, ZNF684, ZNF704, ZNF783, ZNF784, ZNF81,
ZNHIT6, ZP2, ZP3, ZP4, ZPLD1, ZPR1, ZRANB3, ZSCAN12, ZSCAN20, ZSCAN31, ZSWIM1, ZSWIM3, ZUP1

Genes annotated directly: confidence 1, Array (6002):
PRR19, MFSD8, SORCS2, FAM234B, SLC19A1, EBP, CYB5R3, SLC8A1, PIP4P1, NPW, CCDC74B, IFT52, LOC110259162, PIK3R4, CMAS, ACE, MSC, CSF3, PAX2, DDX42, ZBTB33, SLC25A13, MAGI2, CCDC60, ADAM15,
LOX, FOXA2, NR4A1, PMEPA1, NFX1, TRMT6, IL1B, BOLA3, IL20RA, LDHD, CELF6, ZFYVE26, PTK2B, GRAMD1B, COG7, LGI3, ALDH1A3, NEIL3, CA9, CTCFL, CHFR, RSL1D1, GRIPAP1, XPNPEP2, PLXND1,
GGTA1, DECR2, LOC100737265, CRY1, NEK6, GHRHR, ZDHHC17, CLEC7A, MRPS25, A0A287AX26_PIG, TAF4B, POLR2J, ADAMTS12, PTGES3, COL6A5, FAM149B1, ITGBL1, MAPKAPK3, APOA1, STIM2, MIR874, MAPDA, LOC102161654, FOXM1, RTRAF,
NUAK1, A0A5G2QQM5_PIG, VPS37B, NPAS3, TGM2, DET1, KLHL20, STX1A, FBXO3, PPM1G, RNF111, RP1L1, TBC1D2B, FSCN1, PADI2, PLEKHM3, PLD1, SMARCAD1, TSEN15, ZNF521, LOC100523913, FAR2, RANBP10, SSU72, GCLC,
NR3C1, PPAT, KIAA1217, KLHDC10, LOC100157955, KNDC1, TBC1D17, C7orf50, MTMR10, EXOSC4, MSR1, MEPCE, NMUR1, ANP32E, NHLRC2, A0A287BQ31_PIG, NSUN4, AZI2, PRRG2, LMTK1, TFR2, TTC9C, RASGRP3, PLA2G2C, NKAP,
PCNX4, SBSN, GPC1, LOC100153093, SYNE2, PGAM2, C2CD2, VWF, ARID3B, SKAP1, LETM2, DPP8, MOSPD3, LOC100737912, ARSL, SH3YL1, RFXANK, FAM185A, SGSM1, CEACAM16, DDX50, KCNU1, NNAT, CDKN2A, FBLN2,
NT5DC3, LOC110259080, HHEX, ACOT9, CZIB, SLC2A13, BAMBI, AAAS, ACADM, NSD1, ZNF215, SLC17A5, TRIM44, VSIG10, MKRN2, A0A5G2QE41_PIG, TARDBP, NAP1L1, KLHDC7B, DENND3, NELFA, CMTR1, SNPH, CARD19, PAEP,
HMX1, AMOT, A0A5G2QDW9_PIG, LRRC38, PLXNB1, CHST2, CTNNBIP1, ZFAND5, MAMLD1, PTPRZ1, KCTD11, PHEX, WDR47, GPRC5C, GNG14, KCTD6, CDA, ZFAND2A, NANOS1, PPP1R16B, PFKFB1, SFTA2, MAP3K20, CXCL10, EPHX2,
ATXN1L, SCRT1, PTPRJ, A0A5G2R693_PIG, ABCF1, ZNF655, IL25, PWP1, GRB10, DGKA, CILP, KCP, FCHO2, RASL11B, SBDS, PRKD1, MROH6, RFX1, RASGEF1A, MAP3K3, ssc-miR-1249, DNAJC17, RPL22, NEDD4, TMCO1,
BMPER, DDX23, WNK2, ALKBH6, NCAPD3, ITGB1BP1, JAG1, CRHR1, AKAP17B, SEC61G, CSF2, CHADL, GSTCD, COG8, MED10, GSE1, HDAC5, MIRLET7A-1, NARS2, DDHD2, EPHA1, DYRK1B, AEBP2, SLC2A7, HEATR1,
GAL3ST1, CYP2B6B, BST1, IFT46, CWF19L2, INTS6L, PDK1, HOXD10, ATG16L1, PAFAH2, POGZ, GCC2, C19orf54, ZBTB10, COLEC10, SORBS1, NAGA, LOC110258722, GRSF1, CLDN1, KPNA7, CDK14, ATP1A4, EPC2, HEXD,
LRRK2, GTF2B, BUB1B, INTS5, STAG3, BBS4, SLC35E4, ZIC3, SOST, GPT, DPF1, MCMBP, FGGY, GOPC, GFOD1, SFXN3, P2RX5, ITGA4, KIF21B, PRPF3, C16orf58, RASEF, IGF2BP2, NR2C2AP, EVL,
TADA1, RPS2, ST7L, GTF3C3, FOXF2, MYB, IFI35, SMAD3, SERTAD1, LCP2, PVRIG, NCKIPSD, PHACTR2, GRIN2A, DHX37, CD80, RAD51, GALNT18, SULF2, DPYD, PARN, MMRN1, DDX52, ARNT2, GDPD5,
SLC15A2, RBM38, THAP4, CEP68, ZNF830, LGI1, EML3, MMP9, ASB13, KATNAL1, GATAD1, TJP2, CCNT1, PTPN18, A0A5G2RFA1_PIG, CARD10, LRWD1, MRC1, LOC100739499, GGT7, PPP2R5B, WAPL, ALKBH5, LOC100514986, VTA1,
HOMER2, MIR146B, TCN2, SAP30BP, BHLHA9, FAM110B, METAP1, CREB1, SART3, ENSA, FAM177B, A0A480RQR3_PIG, NUMA1, PM20D2, POU6F2, PRKAR1B, A1BG, SHARPIN, TLCD1, ANKRD49, BLM, RAB11FIP5, WWP1, RPRD1B, MIR1285,
CTPS2, SYNE4, HSF2BP, TULP4, RNLS, ELN, DECR1, VTN, ATG14, MBP, RNASEK, ADHFE1, ATG13, SCNM1, PTOV1, KRT15, A0A287B8J8_PIG, PPP2R2C, SPRYD4, PRND, EMC8, ST8SIA1, DERL3, DSCAML1, HSPB8,
SLC5A8, ADORA3, FRMD1, APEH, MAGEB18, XCR1, KDM5A, SLC35E3, CDK10, STX11, COPS8, GPATCH2, MIR9-1, LOC100512174, TBC1D31, PACC1, LRRC3C, HSD17B7, MED24, SKIC8, MYO5C, CCDC9, DDX55, LOC100525318, ASNS,
H2AC1, SHOX2, LOC100154128, LRRFIP2, BTD, GIGYF2, PPIL4, NFYA, FGD1, DHRS4, NFKBIA, TNRC6C, NSUN3, C2orf73, SYNGR1, HES3, KCTD1, RBM7, TMC7, STK35, XIRP2, LOC100516084, TAMALIN, EGFLAM, HHAT,
RAB34, PLEKHS1, SCO1, SUCO, RAD54B, AMFR, DNAJB4, KIF1C, OGFOD2, PLA2G3, RNF151, POGLUT3, ZNF365, RABGGTA, GORAB, POP7, UBR2, FANCG, FITM2, SMPD2, MED15, METTL3, TTC24, OR51E1, UNC13D,
RANBP17, GON7, TBL2, EEF2, CDH23, MRPS6, CPEB1, VARS2, C14H8orf74, CCR10, STRBP, TMEM79, CCDC71, C6H19orf18, UCP3, DDX10, LSG1, BNIP1, MMGT1, CASP6, GET1, PABPC4, MTOR, NEGR1, C20orf27,
SGPP1, TACC3, BABAM2, SEMA6D, SLC25A26, PTAR1, ACACA, MYSM1, GK5, TLDC2, KCTD3, IYD, FBXL3, NANS, AKT3, DIXDC1, ZNF518B, ITGAE, PLEKHA5, CCM2, TTF2, SESN3, S100A10, PKD2L1, KCNG1,
USP18, SESN1, BRD3, CARNMT1, COQ9, SGCA, ADAMTSL3, RIPK4, RBM17, DNAJB12, ssc-miR-28-5p, COA4, PCNX1, A0A287B6P1_PIG, THY1, DBNL, RNF20, GPR15, BICDL2, ASAP3, BCL11A, NSRP1, NTRK2, ACVRL1, B3GNT5,
LOC106504368, DELE1, GNLY, ERMAP, SFSWAP, NOB1, LRCH3, LRRC43, GLI2, MIR1224, SPSB4, NEDD1, PNPLA2, SAG, LOC100513863, DTNBP1, TXNDC12, PANK4, DNASE1L3, ABCA7, HOXA2, HTRA3, PROCR, VGLL3, RSPO3,
RRAGC, ADAMTS2, LOC100624329, C9orf72, ZNF410, FECH, TMEM39A, EDNRA, SLAMF7, PJA1, MSH4, ROBO1, MFGE8, EMILIN2, GLIPR2, RGCC, CAP2, TUT7, TBCK, CLDN5, TVP23C, MRPS14, TMLHE, LOC102158088, STK25,
ODR4, MOB3C, SLC26A1, ULK2, TM4SF1, THSD7A, EYA1, FLVCR1, DCUN1D5, CD200, SACK1F, PRSS56, TANC1, QTMAN, EIF3E, ZNF250, GATA5, SLC67A2, SNORC, METTL1, OAZ2, POU6F1, KCTD17, STARD7, GGNBP2,
BLZF1, GCKR, PCGF6, SLC25A25, MBD5, CCN4, DCHS1, TPP2, ADO, LZTS2, BTRC, CSRNP3, LETM1, ZNF565, IRAK2, OASL, NASP, PAN2, GPR183, JAM3, MFNG, PHF10, LOC100511937, FAP, RIMBP2,
S100A14, FABP6, CXXC1, PLCB2, NTN4, LMBRD1, VPS52, TTC3, BMI1, CCNG2, BBLN, LOC100624149, HIC2, ACTR8, GALR3, KLHL22, AGTR1, ABI2, CRIM1, PAXBP1, KDM4A, SLC38A6, DBP, UFM1, LEPROT,
B3GNT6, BAP1, TMEM266, ADCYAP1R1, SYCE2, HEBP2, XPC, CEP85L, SEMA3B, RELCH, MTG1, ABCF2, ATXN7L3, BID, P2RX4, VIPAS39, SFRP5, CXCR4, POLR3C, MRPL46, TRAF5, BCAR3, SEMA3A, BRD7, INTS7,
HSD17B10, CLIC5, CYP4B1, SMS, PIK3CD, SLC25A21, KCNC4, FGF10, RHOQ, USP19, BHLHE41, MAPK10, ZNF184, RFTN1, BAG4, MTCP1, DLGAP5, RBMS2, ZNF839, FZD10, LOC100520329, MSRB1, OTUD4, MRPL43, TBC1D15

Term: cecum
The first part of the large intestine, forming a dilated pouch into which open the ileum, colon, and appendix vermiformis.
Identifier: BTO:0000166
Parent terms: part of large intestine; part of ileocecum
